Organism: Homo sapiens
Source: DSigDB
Evidence: text mining of abstracts

Genes named with it (3):
- AGT (angiotensinogen): PMID 21047287, 21707927, 23811449, 21166975, 21733307, 21373947
- CALCA (calcitonin related polypeptide alpha): PMID 20385119, 20385119, 21272571, 23964609, 24225770, 22314222
- INS (insulin): PMID 24225770, 21733307, 21373947, 20882287, 22302710

Compound: methoxamine
